Organism: Bos taurus
Source: Gene Ontology annotations
Aspect: biological process
Evidence codes: IBA biological aspect of ancestor; IEA electronic annotation; ISS sequence or structural similarity; NAS non-traceable author statement

Genes annotated directly (7):
- AAMP (angio associated migratory cell protein): involved in, NAS PMID:11969303
- CHI3L1 (chitinase 3 like 1): involved in, IEA; ISS
- EMILIN1 (elastin microfibril interfacer 1): involved in, IBA; IEA
- FGF2 (fibroblast growth factor 2): involved in, IEA; ISS
- HYAL1 (hyaluronidase 1): involved in, IEA; ISS
- MYDGF (myeloid derived growth factor): involved in, ISS; IBA
- TEK (TEK receptor tyrosine kinase): involved in, ISS; IBA

Genes annotated directly: involved in, IEA (51):
- A0AAF6YHR7
- AGGF1 (angiogenic factor with G-patch and FHA domains 1)
- AGO2 (argonaute RISC catalytic component 2)
- ANGPT4 (angiopoietin 4)
- BRCA1 (BRCA1 DNA repair associated)
- C3 (complement C3)
- C5 (complement C5)
- CCBE1 (collagen and calcium binding EGF domains 1)
- CCL11 (chemokine (C-C motif) ligand 11)
- CCR3 (C-C motif chemokine receptor 3)
- CD34 (CD34 molecule)
- CD40 (CD40 molecule)
- CDH5 (cadherin 5)
- CXCL8 (C-X-C motif chemokine ligand 8)
- CYP1B1 (cytochrome P450 family 1 subfamily B member 1)
- EMILIN2 (elastin microfibril interfacer 2)
- ETS1 (ETS proto-oncogene 1, transcription factor)
- FGF18 (fibroblast growth factor 18)
- FLT1 (fms related receptor tyrosine kinase 1)
- GATA4 (GATA binding protein 4)
- GATA6 (GATA binding protein 6)
- GDF2 (growth differentiation factor 2)
- GREM1 (gremlin 1, DAN family BMP antagonist)
- GRN (granulin precursor)
- HIF1A (hypoxia inducible factor 1 subunit alpha)
- HIPK2 (homeodomain interacting protein kinase 2)
- HK2 (hexokinase 2)
- HMOX1 (heme oxygenase 1)
- HSPB1 (heat shock protein family B (small) member 1)
- HSPB6 (heat shock protein family B (small) member 6)
- IL1B (interleukin 1 beta)
- ITGB8 (integrin subunit beta 8)
- JUP (junction plakoglobin)
- KDR (kinase insert domain receptor)
- MTDH (metadherin)
- NODAL (nodal growth differentiation factor)
- PAK4 (p21 (RAC1) activated kinase 4)
- PDPK1 (3-phosphoinositide dependent protein kinase 1)
- PIK3R6 (phosphoinositide-3-kinase regulatory subunit 6)
- PLCG1 (phospholipase C gamma 1)
- PRKD1 (protein kinase D1)
- PRKD2 (protein kinase D2)
- PTK2B (protein tyrosine kinase 2 beta)
- RHOB (ras homolog family member B)
- SIRT1 (sirtuin 1)
- SMOC2 (SPARC related modular calcium binding 2)
- SP1 (Sp1 transcription factor)
- THBS1 (thrombospondin 1)
- TLR3 (toll like receptor 3)
- TMIGD2 (transmembrane and immunoglobulin domain containing 2)
- WNK1 (WNK lysine deficient protein kinase 1)

Genes annotated directly: involved in, IBA (4):
GATA2 LRG1 RAPGEF3 TIE1

Genes annotated directly: involved in, ISS (10):
AQP1 BTG1 CHRNA7 CXCR3 EMC10 EMP2 F3 PRKCA PTGIS VEGFA

Genes annotated directly: involved in, ISS; IEA (4):
FGF1 PRKCB WNT5A ZC3H12A

Further genes annotated to more specific terms (12):
PKM, JMJD8, ABL1, SMAD1, FUT1, IL10, TGM2, ITGA5, SIRT6, DLL1, KLF4, FOXC2

GO term: positive regulation of angiogenesis
Any process that activates or increases angiogenesis.
Identifier: GO:0045766
Synonyms: up regulation of angiogenesis; up-regulation of angiogenesis; upregulation of angiogenesis
Parent terms: is a regulation of angiogenesis; is a positive regulation of vasculature development
Regulates: positively regulates angiogenesis
Child terms with annotated genes: positive regulation of vascular wound healing (2); positive regulation of sprouting angiogenesis (12); positive regulation of blood vessel branching (3)
